Organism: Caenorhabditis elegans
Source: WormEnrichr library RNAi Phenotypes WormBase 2018
Set type: genes associated with a phenotype

Genes (13):
apr-1, taf-4, R119.5, cki-1, ama-1, med-1, mom-2, wrm-1, taf-10, taf-9, ttb-1, lin-42, med-2

Set: cell division precocious WBPhenotype:0001495
